Organism: Homo sapiens
Source: miEAA, MNDR precursor

microRNAs (1):
- hsa-let-7c

microRNA set: Chronic leukemia
